Organism: Arabidopsis thaliana
Source: singleCellBase
Tissue: Root

Markers, PMID 30913408 (2):
- PLT1 (Integrase-type DNA-binding superfamily protein)
- PLT2 (Integrase-type DNA-binding superfamily protein)

Cell type: Nc, Root
Papers: Spatiotemporal Developmental Trajectories in the Arabidopsis Root Revealed Using High-Throughput Single-Cell RNA Sequencing
